GO term: primary miRNA binding
Species: Drosophila melanogaster
Database: Gene Ontology annotations
Description: Binding to a primary microRNA (pri-miRNA) transcript, an RNA molecule that is processed into a short hairpin-shaped structure called a pre-miRNA and finally into a functional miRNA. Both double-stranded and single-stranded regions of a pri-miRNA are required for binding.
Identifier: GO:0070878
Synonyms: pri-miRNA binding; primary microRNA binding
Parent terms: is a RNA binding
Aspect: molecular function
Evidence codes: IBA biological aspect of ancestor

Genes annotated directly (1):
- pasha (partner of drosha): enables, IBA
